Organism: Mus musculus
Source: Gene Ontology annotations
Aspect: biological process
Evidence codes: IEA electronic annotation; ISO sequence orthology; ISS sequence or structural similarity

Genes annotated directly (1):
- Slc38a2 (solute carrier family 38, member 2): involved in, ISS; ISO; IEA

Further genes annotated to more specific terms (7):
Dtnbp1, Kmo, Ptger2, Ptgs2, Rab3gap1, Snap25, Stxbp1

GO term: regulation of glutamate secretion, neurotransmission
Any process that modulates the frequency, rate or extent of glutamate secretion, neurotransmission.
Identifier: GO:1903294
Parent terms: is a regulation of glutamate secretion; is a regulation of neurotransmitter secretion; is a regulation of synaptic transmission, glutamatergic
Regulates: regulates glutamate secretion, neurotransmission
Child terms with annotated genes: positive regulation of glutamate secretion, neurotransmission (7)
